# BAALC

Organism: Homo sapiens
Source: miEAA, NPInter mature

microRNAs (45):
hsa-miR-129-2-3p, hsa-miR-1301-3p, hsa-miR-145-3p, hsa-miR-148a-3p, hsa-miR-148b-3p, hsa-miR-150-3p, hsa-miR-152-3p, hsa-miR-184, hsa-miR-186-3p, hsa-miR-19a-3p, hsa-miR-19b-1-5p, hsa-miR-19b-2-5p, hsa-miR-202-3p, hsa-miR-2053, hsa-miR-2115-3p, hsa-miR-301a-3p, hsa-miR-301b-3p, hsa-miR-3140-3p, hsa-miR-3164, hsa-miR-3169, hsa-miR-3188, hsa-miR-337-3p, hsa-miR-34a-3p, hsa-miR-34c-3p, hsa-miR-369-3p,
hsa-miR-374a-3p, hsa-miR-374b-3p, hsa-miR-4253, hsa-miR-4266, hsa-miR-4298, hsa-miR-449a, hsa-miR-449b-3p, hsa-miR-454-3p, hsa-miR-466, hsa-miR-486-3p, hsa-miR-501-3p, hsa-miR-541-3p, hsa-miR-576-3p, hsa-miR-592, hsa-miR-612, hsa-miR-644a, hsa-miR-665, hsa-miR-671-3p, hsa-miR-764, hsa-miR-944
